# GOBP_POSITIVE_REGULATION_OF_OSTEOCLAST_DIFFERENTIATION

Organism: Homo sapiens
Source: MSigDB 2026.2.Hs, GO biological process

positive regulation of osteoclast differentiation

Members (26):
- TNFSF11 (TNF superfamily member 11)
- TMEM64 (transmembrane protein 64)
- PPARGC1B (PPARG coactivator 1 beta)
- IL12B (interleukin 12B)
- TREM2 (triggering receptor expressed on myeloid cells 2)
- POU4F1 (POU class 4 homeobox 1)
- CCR1 (C-C motif chemokine receptor 1)
- TNF (tumor necrosis factor)
- PPP3CA (protein phosphatase 3 catalytic subunit alpha)
- POU4F2 (POU class 4 homeobox 2)
- NEDD9 (neural precursor cell expressed, developmentally down-regulated 9)
- TYROBP (transmembrane immune signaling adaptor TYROBP)
- DLK1 (delta like non-canonical Notch ligand 1)
- IFNG (interferon gamma)
- TNFRSF11A (TNF receptor superfamily member 11a)
- RPTOR (regulatory associated protein of MTOR complex 1)
- TRAF6 (TNF receptor associated factor 6)
- CSF1 (colony stimulating factor 1)
- IL23A (interleukin 23 subunit alpha)
- IL17A (interleukin 17A)
- OCSTAMP (osteoclast stimulatory transmembrane protein)
- IL23R (interleukin 23 receptor)
- CORO1C (coronin 1C)
- NOTCH2 (notch receptor 2)
- EEIG1 (estrogen-induced osteoclastogenesis regulator 1)
- TM4SF19 (transmembrane 4 L six family member 19)

Exact source: GO:0045672
